# BRIX1

Organism: Homo sapiens
Source: Enrichr library huMAP
Set type: proteins that physically interact with the named protein or belong to its complex
Resource: http://proteincomplexes.org/

Genes (61):
- ZC3HAV1 (zinc finger CCCH-type containing, antiviral 1)
- RPL7L1 (ribosomal protein L7 like 1)
- UPF1 (UPF1 RNA helicase and ATPase)
- NOC3L (NOC3 like DNA replication regulator)
- REXO4 (RNA exonuclease 4)
- MYBBP1A (MYB binding protein 1a)
- RPL17 (ribosomal protein L17)
- RRP9 (ribosomal RNA processing 9, U3 small nucleolar RNA binding protein)
- NOC4L (nucleolar complex associated 4 homolog)
- DDX27 (DEAD-box helicase 27)
- LARP1 (La ribonucleoprotein 1, translational regulator)
- DHX30 (DExH-box helicase 30)
- MPHOSPH10 (M-phase phosphoprotein 10)
- TSR1 (TSR1 ribosome maturation factor)
- NSD2 (nuclear receptor binding SET domain protein 2)
- LLPH (LLP homolog, long-term synaptic facilitation factor)
- RIOX2 (ribosomal oxygenase 2)
- LYAR (Ly1 antibody reactive)
- GNL3 (G protein nucleolar 3)
- NOP16 (NOP16 nucleolar protein)
- FYTTD1 (forty-two-three domain containing 1)
- STAU2 (staufen double-stranded RNA binding protein 2)
- NOP56 (NOP56 ribonucleoprotein)
- RPS5 (ribosomal protein S5)
- NIP7 (nucleolar pre-rRNA processing protein NIP7)
- RPL26L1 (ribosomal protein L26 like 1)
- DDX56 (DEAD-box helicase 56)
- RPS24 (ribosomal protein S24)
- DHX57 (DExH-box helicase 57)
- DDX21 (DExD-box helicase 21)
- IMP4 (IMP U3 small nucleolar ribonucleoprotein 4)
- RRS1 (regulator of ribosome synthesis 1)
- HERC5 (HECT and RLD domain containing E3 ubiquitin protein ligase 5)
- NSA2 (NSA2 ribosome biogenesis factor)
- DDX24 (DEAD-box helicase 24)
- MRPS22 (mitochondrial ribosomal protein S22)
- RRP1B (ribosomal RNA processing 1B)
- IMP3 (IMP U3 small nucleolar ribonucleoprotein 3)
- TENT4B (terminal nucleotidyltransferase 4B)
- NOP53 (NOP53 ribosome biogenesis factor)
- RBM28 (RNA binding motif protein 28)
- PES1 (pescadillo ribosomal biogenesis factor 1)
- CCDC137 (coiled-coil domain containing 137)
- SF3B2 (splicing factor 3b subunit 2)
- PABPC4 (poly(A) binding protein cytoplasmic 4)
- RPF2 (ribosome production factor 2 homolog)
- RPL26 (ribosomal protein L26)
- MYEF2 (myelin expression factor 2)
- MOV10 (Mov10 RNA helicase)
- GTPBP4 (GTP binding protein 4)
- GZF1 (GDNF inducible zinc finger protein 1)
- WDR12 (WD repeat domain 12)
- RRP8 (ribosomal RNA processing 8)
- EBNA1BP2 (EBNA1 binding protein 2)
- DDX31 (DEAD-box helicase 31)
- FTSJ3 (FtsJ RNA 2'-O-methyltransferase 3)
- DKC1 (dyskerin pseudouridine synthase 1)
- RPL36A (ribosomal protein L36a)
- MRTO4 (MRT4 homolog, ribosome maturation factor)
- ZNF771 (zinc finger protein 771)
- LARP7 (La ribonucleoprotein 7, transcriptional regulator)
